Signature: Pancreas_Qian05_100genes
Species: Homo sapiens
Database: GeneSigDB
Description: Supplementary Table 2. Up-regulated genes in H6c7eR-Kr cells with signal log ratio >=2
Tissue: Pancreas
Study organism: Human
Platform: affy_U133A
Source paper: PMID 15958547, SuppTable21

Genes (75):
- ADAM8 (ADAM metallopeptidase domain 8)
- ALG12 (ALG12 alpha-1,6-mannosyltransferase)
- ALOX5AP (arachidonate 5-lipoxygenase activating protein)
- ALOXE3 (arachidonate epidermal lipoxygenase 3)
- ANKZF1 (ankyrin repeat and zinc finger peptidyl tRNA hydrolase 1)
- ARG2 (arginase 2)
- ARHGEF2 (Rho/Rac guanine nucleotide exchange factor 2)
- BCL3 (BCL3 transcription coactivator)
- BMP2 (bone morphogenetic protein 2)
- CBS (cystathionine beta-synthase)
- CBX4 (chromobox 4)
- CCNA1 (cyclin A1)
- CD68 (CD68 molecule)
- CDH4 (cadherin 4)
- CDKN1A (cyclin dependent kinase inhibitor 1A)
- CDKN1C (cyclin dependent kinase inhibitor 1C)
- CSRP1 (cysteine and glycine rich protein 1)
- CYP1B1 (cytochrome P450 family 1 subfamily B member 1)
- DLX2 (distal-less homeobox 2)
- DNAJB2 (DnaJ heat shock protein family (Hsp40) member B2)
- DUSP1 (dual specificity phosphatase 1)
- EPOR (erythropoietin receptor)
- EPS8L1 (EPS8 signaling adaptor L1)
- FBN2 (fibrillin 2)
- FLNB (filamin B)
- FOXA2 (forkhead box A2)
- FUT3 (fucosyltransferase 3 (Lewis blood group))
- GADD45A (growth arrest and DNA damage inducible alpha)
- GADD45B (growth arrest and DNA damage inducible beta)
- GTPBP2 (GTP binding protein 2)
- HBEGF (heparin binding EGF like growth factor)
- HSD17B2 (hydroxysteroid 17-beta dehydrogenase 2)
- IL13RA2 (interleukin 13 receptor subunit alpha 2)
- IL1B (interleukin 1 beta)
- IL24 (interleukin 24)
- IL33R (interleukin 33 receptor)
- ISG20 (interferon stimulated exonuclease gene 20)
- KLF4 (KLF transcription factor 4)
- KLHL26 (kelch like family member 26)
- LRRC19 (leucine rich repeat containing 19)
- MAFF (MAF bZIP transcription factor F)
- MAP1LC3B (microtubule associated protein 1 light chain 3 beta)
- MMP1 (matrix metallopeptidase 1)
- MMP10 (matrix metallopeptidase 10)
- MMP3 (matrix metallopeptidase 3)
- NDRG1 (N-myc downstream regulated 1)
- NEURL1 (neuralized E3 ubiquitin protein ligase 1)
- NFKB2 (nuclear factor kappa B subunit 2)
- NPAS2 (neuronal PAS domain protein 2)
- NR1D1 (nuclear receptor subfamily 1 group D member 1)
- NRG1 (neuregulin 1)
- PON1 (paraoxonase 1)
- PRLR (prolactin receptor)
- PRSS3 (serine protease 3)
- PSG1 (pregnancy specific beta-1-glycoprotein 1)
- PTGS2 (prostaglandin-endoperoxide synthase 2)
- PTK6 (protein tyrosine kinase 6)
- PTX3 (pentraxin 3)
- RP5-955M13.3
- RPS6KA2 (ribosomal protein S6 kinase A2)
- RUFY3 (RUN and FYVE domain containing 3)
- RUSF1 (RUS family member 1)
- SERPINB2 (serpin family B member 2)
- SERPING1 (serpin family G member 1)
- SH2D2A (SH2 domain containing 2A)
- SLC1A4 (solute carrier family 1 member 4)
- SLC7A1 (solute carrier family 7 member 1)
- SOCS3 (suppressor of cytokine signaling 3)
- SPAG4 (sperm associated antigen 4)
- SYNE3 (spectrin repeat containing nuclear envelope family member 3)
- THBD (thrombomodulin)
- TSHZ1 (teashirt zinc finger homeobox 1)
- TULP2 (TUB like protein 2)
- WNT7B (Wnt family member 7B)
- ZSWIM8 (zinc finger SWIM-type containing 8)
